Set: ftn-2
Organism: Caenorhabditis elegans
Source: WormEnrichr library PPI Hubs BioGRID 2018
Set type: interaction partners of the named gene

Genes (9):
lit-1, ZK856.11, ftn-1, ima-3, sem-5, nhr-51, ftn-2, gst-33, W07G4.5
